Transcription factor: ZNF560 (zinc finger protein 560)
Species: Homo sapiens
Database: ChEA3 tissue library, breast
Content: genes co-expressed with the factor in samples of this tissue

Co-expressed genes (300):
AC005776.1, PSMC1P9, TBC1D3E, EVI5L, ZNF827, RP11-83A24.1, AC009313.2, KCNH8, RP11-139K1.2, LRRCC1, DNAI3, RPIAP1, RP11-521P1.1, RP11-374M1.9, NMNAT1P2, RP11-307I2.1, RP11-576N17.4, GS1-54N10.1, AJ239318.1, EIF4E2P2, MTCO1P43, TRAPPC2P2, AC093698.4, RP5-1092L12.2, LINC03052,
RP11-572P18.2, RP11-715F10.6, DMAC1P1, MED14P1, RPL32P28, OR11H2, RP11-568J23.7, RP11-175G14.2, RP4-552O12.1, B3GALNT2P1, LARP7P1, BRD4, GNG5P5, RP5-905H7.4, RP5-892F13.2, RBM22P4, BOLA3P1, KRTAP13-1, PDCL2P1, MTND4LP26, FAT1P1, RP11-226P1.1, MTND4P11, LL22NC03-24A12.8, HNF4GP1,
HOOK3, RP11-303G3.9, RP1-136J15.1, TRAV11, ADORA2BP1, RP11-160N1.11, LGALS16, RP11-567O18.1, RPS12P10, IQCN, RP11-95P2.4, MTCO3P40, HEY2, MTND2P24, MTATP6P20, OR51Q1, DPRXP5, GPRC6A, HIGD1AP10, FRG2IP, RCN1P2, PHB1P19, RNASEH1P2, KCNK18, RP13-395E19.4,
BAHCC1, BPIFB5P, USF1P1, PPIAP27, RAB28P4, RERGL, CTD-2272D18.2, RP11-589C21.2, NEK2P2, RP11-215A19.2, RP11-420J11.1, RP11-485B17.3, TOPORSLP, PTCD2P2, CTC-459F4.8, TLR9, RP1-290I10.2, HMGN1P9, RP11-366L18.1, RP1-39G22.4, RPL23AP36, AC005077.8, CCDC57, AC010468.3, RPL21P47,
NTMT2, CD200R1L, RP11-669M2.2, AC092638.2, HSPE1P23, MTCO2P20, RP13-266I11.1, CTB-179I1.2, RP11-428I12.1, CEP131, RP11-146F11.4, ALDH7A1P1, CTD-2200P10.3, TMPRSS11CP, OR7E129P, RP1-85D24.2, YME1L1P1, AC004980.10, UBL5P4, SLC25A6P3, USP36, DUXAP11, RBMY1A3P, FTH1P22, AC104843.4,
RPL7L1P13, PRUNE1P1, RPS6P8, SERBP1P4, MRPL57P7, RP11-68D16.1, DOCK3, OR9R1P, RPL23AP32, AP000860.2, DAP3P2, MTND5P11, RPSAP36, CRYGEP, RP11-697E2.9, ANKRD18CP, RP11-12A2.1, RPL21P32, OR10A4, RNF6P1, RAP1BP3, MTND2P21, SMARCA4, AC013444.1, HGS,
AC006539.3, EIF4A1P8, RP11-618I10.4, ELOCP29, RP11-359P18.7, CCDC154, MTCO1P12, TRAV1-2, MTCO1P40, PHF14, MTND4P24, SMUG1P1, TERF1P2, RP13-638C3.6, CTD-2345H1.1, MRPS6P4, PNMA5, RP11-359P18.1, GPSM1, HMGB1P27, ANKRD20A2P, PTMAP1, MEX3A, MTCO1P46, RP5-1193P9.2,
AC093162.3, SPACDR, SAXO1, NIFKP2, RP11-744H18.1, MAGEB16, SRSF10P1, RPL5P20, OR51F1, RP11-195B21.3, KRT28, SUSD4, ANKRD36B, GOLGA4, CTD-2045M21.1, AC079325.6, BARX2, FOXC1, MTCO1P52, CCDC159, DUS1L, RP11-554D14.5, RPL5P27, MRPS21P9, RP11-330H6.5,
RCOR2, RP11-561N12.1, ATP5MFP1, HYDIN2, XXYAC-YM21GA2.1, RP11-119H12.4, ZNF705CP, PIGFP1, RPL23AP10, RBM17P4, CTD-2138O14.1, RP11-216M21.9, NOTUM, RPL9P29, ZNF559, RP11-244H18.4, CCIN, SERBP1P3, RP11-496D1.2, QTGAL, KCNAB3, RP3-407E4.2, FAM124A, ELOCP18, OR11Q1P,
RP5-892G5.2, MTND4P18, RP11-76N22.1, MAP2K7, HAUS7, RP11-81H14.4, NFYAP1, HIP1R, ANKRD36C, APOE, RP11-395N6.4, NKTR, RP11-484D2.3, RP11-3M1.3, POLE, MCOLN3, PPAN, FAAP100, RPEP4, AKAP8L, FDX1P2, RP11-253I19.4, ZNF439, AC131263.1, KRI1,
ZNF266, LIPG, GPC2, KLF17P1, SPDYE1, RP11-18O11.2, RP11-474L23.3, ISYNA1, PRRT1, BOD1L1, OR2A2, SYCP2, GS1-466O4.2, DNM1P28, FOXP4, MAGED4B, RP11-616K6.1, HES4, OR52B5P, CHTF18, TVP23CP1, RP11-136G2.1, RP11-874G11.1, ZNF559-ZNF177, MCOLN1,
SAP25, SEMA6C, AKAP8, RP11-1081L13.5, U66059.29, SLC26A10P, PRSS53, GPR32P1, RPL6P9, MYO1F, ENTPD2, CEP295NL, AC016549.1, CRELD1, YJEFN3, RP4-576H24.2, RFNG, PPP2R5B, RBM41, MFAP1P1, NASP, CHCHD2P4, RP11-491H9.3, ZNF577, FNTA
